# regulation of epithelial to mesenchymal transition involved in endocardial cushion formation (GO:1905005)

Organism: Homo sapiens
Source: miEAA, GO Annotations indirect mature

microRNAs (25):
hsa-miR-185-5p hsa-miR-29a-3p hsa-miR-663a hsa-miR-422a hsa-miR-675-5p hsa-miR-122-5p hsa-miR-10a-5p hsa-miR-633 hsa-miR-24-3p hsa-miR-21-5p hsa-miR-19b-3p hsa-miR-146a-5p hsa-miR-17-5p hsa-miR-106a-5p hsa-miR-93-5p hsa-miR-211-5p hsa-miR-144-3p hsa-miR-324-3p hsa-miR-590-5p hsa-miR-29b-3p hsa-miR-574-3p hsa-miR-744-5p hsa-miR-130a-3p hsa-miR-29b-1-5p hsa-miR-15b-5p
